Disease: scapuloperoneal myopathy
Species: Homo sapiens
Database: Rat Genome Database disease ontology annotations
Description: A muscular dystrophy which begins at the lower legs and affects the shoulder region earlier and more severely than distal arm.
Identifier: DOID:0060253
Parent terms: is a Emery-Dreifuss muscular dystrophy
Child terms with annotated genes: autosomal dominant hyaline body myopathy (4); X-Linked Scapuloperoneal Muscular Dystrophy (1)
Evidence codes: IAGP association of genotype and phenotype; ISS sequence or structural similarity

Genes annotated directly (6):
- FHL1 (four and a half LIM domains 1): ISS from MouseDO
- LOC126861898: IAGP from ClinVar PMID:25741868
- MIR208B (microRNA 208b): IAGP from ClinVar PMID:25741868
- MYH7 (myosin heavy chain 7): IAGP from ClinVar; IAGP from ClinVar PMID:10563488; IAGP from ClinVar PMID:10750581; 30 more
- MHRT (myosin heavy chain associated RNA transcript): IAGP from ClinVar PMID:24033266; IAGP from ClinVar PMID:25741868
- MYH6 (myosin heavy chain 6): IAGP from ClinVar PMID:25741868

Further genes annotated to more specific terms (1):
- LOC126861897
